# 46 XY differences of sex development

Organism: Homo sapiens
Source: GenCC gene-disease validity submissions

Genes (1):
- DMRT1 (doublesex and mab-3 related transcription factor 1): strong (autosomal dominant, Ambry Genetics); limited (autosomal dominant, PanelApp Australia) PMID:26005864 PMID:28295047; definitive (autosomal dominant, ClinGen) PMID:10704857 PMID:17567962

Identifier: MONDO:0020040
